# histone-lysine N-methyltransferase activity

Organism: Homo sapiens
Source: miEAA, miRPathDB GO Molecular function mature

microRNAs (15):
- hsa-miR-346
- hsa-miR-27a-3p
- hsa-miR-708-5p
- hsa-miR-4723-5p
- hsa-miR-186-5p
- hsa-miR-302a-5p
- hsa-miR-7111-5p
- hsa-miR-214-3p
- hsa-miR-28-5p
- hsa-miR-5585-3p
- hsa-miR-6870-5p
- hsa-miR-183-3p
- hsa-miR-615-3p
- hsa-miR-3184-5p
- hsa-miR-106b-3p
